Set: GOCC_SIDE_OF_MEMBRANE
Species: Mus musculus
Database: MSigDB 2026.2.Mm, GO cellular component
Description: side of membrane
Exact source: GO:0098552

Members (763):
Ncam1, Adam26b, Myh10, Sppl3, Ly6c1, Slc2a4, Nlrp10, Gfra1, Il4ra, Kcnab1, Trgv3, Cd4, H2-Eb2, Cd19, Gphn, Bloc1s2, Dst, Alg5, Micall1, H2-M10.5, Cd79b, Anpep, Flot1, Abca1, Rhoa,
Amot, Il12rb1, Antxr1, Slc1a1, Vapa, Ccr3, Epm2a, Adam20, Cd84, Gng7, Btnl9, Myd88, Il13, Rab21, Stx4a, Muc16, Epn3, Slamf6, Xcr1, Gnai1, Kcnma1, Btnl12, Stx1b, Msn, Cr2,
Cdh5, Cxcl9, Epha5, Mcam, Ldlrap1, Cd200r4, Cd79a, Htr2c, Tnfsf13, Gng12, Clec4a2, Gm6993, Scnn1b, Il21r, Itgax, Kras, Clec14a, Cers4, Adam6b, Icos, Ap2s1, Osmr, P2rx1, Ryr1, Stac,
Gngt2, Gnb2, H2-T3, Cd3g, Samd12, Tnf, Itga2, Clec4g, Nlgn1, Neu3, Plekha4, Mfge8, Btla, Scart2, Slc7a5, Cnr2, Ptpn7, Fcrl6, Hk1, Gp1ba, Cd34, Snapin, Adam4, Plppr4, Kcnj3,
Cxcr5, Gnai2, Fasl, Csf2rb, Rorc, Atp1b2, Gm2a, Shroom4, Clec10a, Cfb, Clec2d, Lgals3, Itga1, Itgal, Hk3, Map2k2, Gngt1, Stab2, Klrd1, Acp1, H2-K1, Farp1, Canx, P2ry12, Cers5,
Ceacam15, Gria1, Alox15, B2m, Flt3l, Rs1, Fcgr4, Mill1, Gnas, Ms4a2, Klrc2, Cd209d, Plau, Krt18, Ackr4, Gnaq, Fes, Osbpl2, Fgb, Alg2, Gng14, Gnb1, Fas, Cx3cr1, Ptpn3,
Ccrl2, Itgam, Rgs2, Ceacam5, Racgap1, Slamf9, Kcnj5, Rasa3, H2-M10.1, Tlr4, Lyn, Gria2, Cd55, Umodl1, Dnaja3, Spa17, Lilrb4a, H2-M10.2, Rgs8, Raet1d, Thbd, Cd83, Serpina5, H13, Ccl21b,
Otulinl, Cd40, Raet1e, Enox2, Cr1l, Kdsr, Fcer1a, Gfap, Agap2, Folr2, Gnat1, Gfral, Borcs6, Rgs21, Itgb1, Vamp4, Ccr10, Dtna, Fcgr2b, Capn2, Th, Muc17, Igsf21, Npc1, Atp2c2,
Adam39, Ryr2, Tnfrsf11a, Sppl2a, Kdr, P4hb, Cd74, Cdip1, Traf5, Socs3, Vsir, Nrg1, Arsa, Aqp4, Klra7, Adgre5, Hmgcr, Il11ra2, Chrnb2, Skint3, Cd80, Epm2aip1, Pdpn, Ghr, Dag1,
Gnb5, Cxcl10, Fcrl5, Gnrh1, Gypa, H60c, Stac3, Dlk1, Trgv5, Efcab7, Ppp3ca, Adam24, Snx18, Skint11, Pkp4, Coa8, Cdh13, Clec7a, Tnfrsf13c, Fcer1g, Plcd1, Hyal5, Nphs2, Cd274, H2-M10.6,
Spn, Cd248, Borcs7, Ccl19, Cd209c, Scnn1g, Apoe, Il5ra, Birc2, Il2rg, Ide, Rgs5, Ccr1l1, H2-Q1, Nucb1, Glra1, Tlr2, Efna5, Ambp, Alg14, Itga5, Cd200r1, Scnn1a, Pdcd1lg2, Sptssa,
Ap2b1, Pgm5, Gsr, Dsg1a, Gpc4, Il11ra1, Ptpn4, Epb41, Musk, Ly6g6c, Chmp7, Itgae, Asgr1, Btnl6, Litaf, Cd244a, Abcb1b, Ackr2, Cd163, Loricrin, G6pd2, Cd226, Slc38a1, Cd209a, Tas2r118,
Tfr2, Btnl1, Gng11, Robo4, Map3k5, Vstm5, Tnfrsf4, Cd44, Ajap1, Cd69, Clec2i, Adam34l, Fermt2, Gp2, H2-Q2, Ager, Cabp1, B4galt1, Cxcr6, Ap2a2, Bloc1s1, Gnao1, Btnl10, Tgfbr2, Rgs20,
Rgs16, Ccr1, Clec2g, Calr, Gfra3, Itga4, Itga2b, H2-Eb1, Borcs8, Grk2, Qtrt1, Stx1a, H2-T24, Akp3, Lrp2, Abcc4, Ceacam1, Ccr6, Klrc3, Degs1l, Pten, Dlg1, F3, Cd9, Adam25,
S100a6, Cdh1, Heg1, Gfra4, Rgs13, Lct, Il1rl1, Pkd2, Ly75, Lrp1, Diablo, Cd200r3, Ms4a1, Ap4b1, Gng3, Ptpn1, Hk2, Fdft1, Rps29, Pitpnm2, C2cd2l, Esyt2, Crlf1, Tcn2, Prlr,
Tnfrsf22, Btn1a1, Cd33, H2-Q6, Alcam, Gna14, Il1r1, Adam6a, Cd1d1, Kxd1, Tnfrsf13b, Gpr88, Ikbkb, Il12rb2, Slc4a3, Rgs18, Dsg1b, Tirap, Lag3, Ccr4, H2-M1, Pirb, Enpp3, Ighm, G6pdx,
Cd5, Ada, Lss, Cfp, Chrna7, Jak3, H2-Q7, Adam30, Kcnq1, Rnf31, Pdcd1, Il2rb, Prss8, Stard3, Fcgrt, Sppl2b, Gng5c, Mill2, Gfra2, Ly9, Art2b, Sqle, H2-M2, Il17a, Clec12b,
Fgg, Abcg1, Myo1f, Cd209g, Lrrc24, Ncf1, Il6, Rps26, Spta1, Ace, Kcnip1, Tfrc, Hid1, Adgre1, Ctla4, Nt5e, Fcmr, Kit, Csf3r, Gng13, Itgb2, Prmt8, Ngfr, Kat2a, Ly6g5b,
F2, Fga, Adgra3, Sptlc2, Il23r, Itga3, Cd3d, Becn1, Ccr7, Fkbp1a, Clec2h, Jak1, Cd207, Skint10, Pdgfra, Adam9, Ctsk, Ifng, Rgs19, Gnaz, Cd22, Adam21, Ulbp1, H2-M9, Snap23,
Snx5, Cd3e, Mien1, Ceacam2, Klrk1, Esyt3, Cd48, Gng10, Cd86, Gng4, Adam1b, Cxcr4, Ly6a, Cd2, H2-Q4, Antxr2, Entpd1, Clec4d, Cd59a, Clec2f, Klrc1, Plg, Ndufaf5, Litafd, Tgfbr3,
Ptpn22, Clec4b2, Adam1a, Sell, Fcer2a, Vtcn1, Atp2b1, Htra2, Rpl27, Il7r, Borcs5, Ank1, Csf2rb2, P2rx7, Il6st, Azgp1, Klra4, Itga6, Siglece, Skint1, Iqgap1, Rps28, Cd276, Clptm1, Mr1,
Ackr3, Cers2, Cd8a, Selp, Thbs1, H60b, Gck, Klrb1c, 2410137M14Rik, Cd40lg, Astn1, Enpep, Hepacam, Tgm3, Iqce, Skint9, Vwf, Icosl, Lepr, Tlr8, Rtn4r, Slamf7, Adam29, Chuk, Alpi,
Trdc, Klre1, Btnl4, Fgf8, Itgb6, Ap2a1, Clec4f, Ntsr1, Clec2e, Skint8, Cd24a, Fcrla, Fer, Traf3, Ccr5, Cntfr, Cxcr1, Clec4n, Gnb3, Klra1, Il6ra, Cd59b, Ighg1, S1pr1, Noa1,
H2-Q10, Cers1, Rgs1, Cdk16, Il13ra1, Ly6g6d, Plcb3, Ly6g5c, Ppp1r9b, Glrb, Gucy2g, Sdc1, Clec4e, Sema7a, Il4, Gng2, Gnb4, Il31ra, Alg1, Insr, H2-M10.4, Mpl, Ctsb, Car4, Trpv1,
Cgas, Fcrlb, Gnal, H2-T23, Dnajc19, Rgs4, Cd209b, Rtbdn, Skint7, Gpihbp1, Folr1, 6030468B19Rik, Mog, Sele, Ceacam23, Myh9, Scube1, H2-Ab1, Tnfrsf9, Thy1, Cd14, Tnfrsf18, Spam1, Icam1, Slc4a1,
Tmc1, Fgfr3, Gnat3, Gng5, Prnd, H2-T22, Lamp1, Skint4, Itpr3, Plcd3, Rab5a, Cd200r2, Cd209e, Cyth1, Dnai2, Vpreb1a, Skint6, Ap2m1, Itgav, H2-D1, Hkdc1, Atp6ap2, Syt6, Asgr2, Klrb1b,
Cxcr2, Mapt, Ighd, Akap5, Adam26a, H2-Aa, Epor, Ank2, Jup, Sppl2c, Cyld, Cnp, Gnai3, Gna15, Skint5, Pecam1, Trpm8, Ccr8, Rnpep, Cfh, Cxcr3, Tnfrsf23, Ccr2, Il13ra2, Traf6,
Baiap2, Gna12, Ano1, Bmpr1a, Gnat2, Plaur, Ly6g, Gng8, Plpp6, H2-M10.3, Hyal2, Rgs17, Itgb3, L1cam, Fcgr3, Vcam1, Pi4kb, Lifr, Ptprc, Iglc1, Tmem123, Eng, Ccr9, Drd4, Hfe,
Aqp2, Flt3, Ermap, Cxcl12, Ctsl, Ptp4a1, Mcf2l, Rasal3, Cisd1, Dmd, H2-M11, Gna11, Myzap, Samd10, Plcd4, Slamf1, Cd8b1, H2-M5, Qtrt2, Abcg2, Crlf2, Btnl2, Gem, Ldlr, Jak2,
Ece1, Lrrk2, Cd28, Fcgr1, Ceacam3, Rtn4rl2, Gna13, Hck, Anxa5, Skint2, Cd36, Plet1, Il9r, Dsg1c, Btn2a2, Alg13, Bdh1, Traf2, Rasgrp4, Arf1, Il2ra, Atp2a2, Syap1, Cd27, Slamf8,
Chmp4c, H2-M3, Sptlc1, Tnfrsf14, Kcnab2, Chrna4, St14, Chmp4b, Degs1, Aspscr1, C3, Stac2, Cerk
